Organism: Homo sapiens
Source: Enrichr library PFOCR Pathways 2023
Set type: genes read from a pathway figure of a published paper
Resource: https://pfocr.wikipathways.org/

Genes (29):
- ABHD14B (abhydrolase domain containing 14B)
- ALB (albumin)
- ARHGDIA (Rho GDP dissociation inhibitor alpha)
- BHMT (betaine--homocysteine S-methyltransferase)
- DDT (D-dopachrome tautomerase)
- EEF2 (eukaryotic translation elongation factor 2)
- EHD3 (EH domain containing 3)
- FABP1 (fatty acid binding protein 1)
- FAHD2A (fumarylacetoacetate hydrolase domain containing 2A)
- FDPS (farnesyl diphosphate synthase)
- GAMT (guanidinoacetate N-methyltransferase)
- GAPDH (glyceraldehyde-3-phosphate dehydrogenase)
- GAPDH-PS15
- GATA2 (GATA binding protein 2)
- GDA (guanine deaminase)
- GSTP-PS
- GSTP1 (glutathione S-transferase pi 1)
- GSTP2
- HP (haptoglobin)
- PAH (phenylalanine hydroxylase)
- PDIA3 (protein disulfide isomerase family A member 3)
- PON1 (paraoxonase 1)
- PON2 (paraoxonase 2)
- PPIA (peptidylprolyl isomerase A)
- RBP1 (retinol binding protein 1)
- SGTA (small glutamine rich tetratricopeptide repeat co-chaperone alpha)
- SOD2 (superoxide dismutase 2)
- TST (thiosulfate sulfurtransferase)
- TTPA (alpha tocopherol transfer protein)

Gene list: PMC6062380 F4
Study: PMC6062380
